Organism: Homo sapiens
Source: Enrichr library COVID-19 Related Gene Sets 2021
Set type: gene sets from coronavirus studies: infection signatures, host interactors and screen hits
Resource: https://maayanlab.cloud/covid19/

Genes (407):
RCAN1 MMP19 SLC25A20 NR3C2 VWF RECK BCAS3 SESTD1 FOXP1 PIK3IP1 LONRF2 SEMA3G GSN RIC1 HIC1 CNOT4 PTPRS ITGA6 KCNMA1 TNFRSF19 MN1 COL15A1 SETBP1 RNF148 TNS2
ECE1 PTPRB ITIH5 CDS2 SLC4A4 STAT5B SSH2 SLC4A3 PTGIS OPCML FGF1 DOCK4 ZNF326 ELK4 TCF4 SYNE2 TTC23 SNED1 BPTF TRPS1 PPP1R14A ILDR2 TAL1 SFMBT2 BACE1
LEF1 PLEKHO2 MAOB GRIA4 TDRD3 GREB1 LHX6 ZFP57 NF1 ITGA11 FIP1L1 IER3 ITPRIPL2 SCN5A ADAM19 SPRY4 PCDH9 CBX5 ZFP36L1 FOXP2 MAST4 HMCN2 NUP153 PPP2R2A IRS1
KAT6A PALLD FN1 PGAP1 KMT2A CD34 NALCN GDA FBXL20 ZKSCAN8 CREBRF PLD5 ST8SIA2 SLC30A10 HMBOX1 RIN2 NTN1 CREB5 BICC1 RUNX1T1 ADCY9 ACVR2B PLEKHM3 CELF2 EPAS1
TNC APLNR DDR2 HBP1 KDM5B CHST15 PEG10 TIAM2 GATA2 PRTG PODXL ZNF704 MAPT NOTCH3 SPATA6 XPNPEP2 CA12 FBN1 HFM1 BMF AKAP6 FOXO1 ADGRA2 NR1D1 PPM1E
BGN KAT6B KMT2E MMP2 HOXA3 ADAMTS17 NAV2 SRGAP1 LUM ALMS1 FRMD3 ID2 HIVEP1 PRELP CPT1A SVEP1 ADAMTS2 BAZ2B PDK4 MXI1 DPY19L3 THBS3 RNF157 PLTP CBLB
NR1D2 DAAM1 MAP4 THSD7B SP1 FLNC RAMP2 ARHGEF9 EPB41 NEDD4 PRDM6 SLCO2A1 KANSL1 JMY ZBTB20 EML5 ITGA5 DUSP3 CD38 RAMP3 TSPAN11 NRP2 MAMDC2 UBN2 CHSY3
WASF3 KCNT2 PLXDC2 AMTN SULT1E1 COL3A1 TLN2 HERC6 HIVEP2 APOL6 ROBO4 PKD1 COL1A2 STXBP1 ENG HEG1 AMOTL1 ZNF333 GLI3 SMAD7 MFAP4 IGF1R KLF4 PROCR RGS17
NLRC5 PTCH1 THSD7A MAMLD1 GSK3B AMHR2 ROBO2 ITGBL1 PRKCA HMCN1 SLC29A1 PABPC4L DST PKHD1L1 TNXB ASAP2 ANKRD24 ENPEP TET2 KLF3 PMEPA1 ARHGAP23 ADNP2 TIMP2 ARRB1
KBTBD3 PALD1 MXD1 SPECC1L PSCA DGKH TIAL1 NIPBL LNPEP KLF10 TCAF1 FGD6 RNF24 LAMC1 ATF7IP MAML2 TSPAN18 MICAL3 CARD10 SYNE1 PODN THBD RPRD2 NDNF TMEM107
B4GALT6 ABI3BP KCNAB1 ZNF671 KLF11 TBX5 KDM6A ID1 THRA CCNJL GANC ARHGAP26 PHLPP1 EPHB4 LTBP4 ABI3 COL6A2 PAG1 PTPRG FIGN BLID PDZD2 OLFML2A RSAD2 GPHN
PLVAP CDC42BPA ADAMTS7 TIE1 B4GALT5 FGFR1 TGFBR3 ANGPTL2 ASAP1 ACKR1 AR FLRT3 MAPRE2 FZD4 CSF3R RASIP1 ABI2 SH3D19 LPP DENND2A MTCL2 COL1A1 PDGFRA PRR14L GPC4
TENM1 RALGAPA2 LDB2 EIF2AK2 OBSL1 PCDHB5 BOC VANGL2 KL TMED8 MTMR10 ANGPTL4 PDE4D ASPA QRFPR MAPK1IP1L ZBED5 TANC1 IGFBP6 RPA4 GLI1 PCDHB15 SEC24B AXIN2 KSR1
RHOB IFIT3 CDC42EP1 POU5F2 HELB LRRC75B HLF SLC35E4 MX2 FLI1 KLF12 PALM ABTB1 TCF7 IFIT1B SETD7 FBXO32 IP6K1 FLT4 WIPF1 HELZ TEX14 CUBN COL6A1 CCND2
NOTCH4 TOP1 ACE CDON LRIG2 ZCCHC2 ARAP3 LDLRAD3 FAT4 NID1 SCN2A STIM2 SYNJ2 LHFPL2 HUNK GAB1 ELMO1 FCHO2 ADCY4 SEMA6A KCNJ2 TMEM176B CACNA1D STARD9 KLF7
ZC2HC1A PIAS2 NAV1 FBXO11 ATP2B4 RNF19B NR2F2 CXCL12 SLIT2 GABRA2 UBE2E3 RAPGEF2 PER2 HECW2 MCF2L SPIN4 PCSK6 COL5A1 MAP2 HEYL SLIT3 RAPH1 NPR3 TIMP3 PRKCE
FNDC1 FREM1 EGFLAM PSD3 AKAP12 PDE4B TUBGCP5

Set: Top 500 down genes for SARS-CoV-2 infection Day 14 in ferret right cranial lung from GSE160824
Study: GSE160824
